Organism: Mus musculus
Source: miEAA, miRTarBase mature

microRNAs (10):
- mmu-miR-329-3p
- mmu-miR-212-5p
- mmu-miR-471-3p
- mmu-miR-466f-3p
- mmu-miR-223-3p
- mmu-miR-669m-3p
- mmu-miR-466i-3p
- mmu-miR-362-3p
- mmu-miR-467f
- mmu-miR-488-3p

microRNA set: Pcdh15
